# hsa-miR-370-5p

Organism: Homo sapiens
Source: DIANA-TarBase v9

Targets supported by HITS-CLIP (1815):
AARS1 ABAT ABCA2 ABCA3 ABCA5 ABCC1 ABCC5 ABCC8 ABHD2 ABHD6 ABLIM3 ABR ACAD11 ACAN ACO1 ACSL5 ACSL6 ACTG2 ACTN2 ACTR1B ACTR3 ACTR3B ADAM17 ADAMTS1 ADARB1
ADCK2 ADCY1 ADCY2 ADCY3 ADCY9 ADGRA1 ADGRD1 ADGRG1 ADGRL1 ADGRL2 ADGRL3 ADGRV1 ADNP ADRA1D AFDN AFF1 AFF2 AFF4 AFTPH AGAP1 AGAP2 AGAP3 AGGF1 AGK AGO3
AGPAT5 AGTPBP1 AHCYL1 AHDC1 AJAP1 AJM1 AK5 AKAP10 AKAP11 AKAP6 AKIRIN1 AKIRIN2 AKR1A1 AKR7A2 ALDH1A3 ALDH1B1 ALDH2 ALG5 ALK ALKBH7 ALMS1 AMD1 AMIGO1 AMOT AMPH
ANAPC2 ANK2 ANKLE2 ANKRD13A ANKRD24 ANKRD50 ANKS1A ANXA11 ANXA5 ANXA6 AP1G1 AP1M1 AP2A1 AP2A2 AP2B1 AP2M1 APBB3 API5 APLN APPL1 AQP1 AQP4 AQR ARF6 ARFGEF1
ARFGEF2 ARFGEF3 ARFIP2 ARHGAP10 ARHGAP26 ARHGAP35 ARHGEF11 ARHGEF12 ARHGEF17 ARHGEF25 ARID1A ARID4B ARID5B ARK2N ARL10 ARL5B ARL6 ARMCX1 ARPC1A ARPC5L ARPP19 ARRB1 ARRDC3 ARSA ASAP1
ASAP2 ASB3 ASH1L ASNS ASPHD2 ASTN1 ATCAY ATE1 ATF4 ATF7IP ATG13 ATG4B ATG9A ATMIN ATOX1 ATP1A2 ATP2A2 ATP2B1 ATP2B2 ATP5F1A ATP5F1D ATP6AP1 ATP6AP2 ATP6V0A1 ATP6V0E1
ATP6V1A ATP6V1H ATP8A1 ATP9A ATRNL1 ATXN1 ATXN2L ATXN7L3 ATXN7L3B B3GALT2 B3GAT1 B4GALNT1 B4GALT7 BAG5 BAIAP3 BBS10 BBS7 BBX BCAP31 BCKDHA BCKDK BCL11B BCL2L1 BCL2L13 BCORL1
BECN1 BGN BIRC6 BLOC1S4 BLTP3B BRD4 BRF2 BRINP1 BRPF3 BRSK2 BSDC1 BSN BTBD8 BTG1 BTG3 BTRC BUD31 BZW2 C11orf96 C1QTNF3 C1S C21orf91 C2CD2L C2CD4C C2CD5
C3orf18 C4B C5orf24 C8orf34 CA11 CA2 CAB39L CABLES1 CABLES2 CACNA1C CACNA1D CACNA2D1 CACNB2 CACNG3 CACUL1 CAD CADM2 CADM3 CALCOCO1 CALM3 CALU CAMK2A CAMK2B CAMK4 CAMKK2
CAMLG CAMSAP1 CAMSAP2 CAMSAP3 CANX CAP1 CAPN1 CAPRIN1 CASC3 CASD1 CBR4 CBX4 CCAR2 CCDC117 CCDC160 CCDC85B CCND2 CCNG1 CCNT1 CCNT2 CCPG1 CCSER2 CCT2 CCT5 CCT6A
CD2BP2 CD53 CD99L2 CDC37L1 CDC40 CDC42 CDC42BPB CDC5L CDH13 CDH5 CDH8 CDK14 CDK5R2 CDK6 CDKL2 CDKN1A CDON CDS2 CELSR2 CELSR3 CEMIP2 CENPX CEP290 CEP350 CEP44
CEP78 CERS1 CERS5 CHCHD10 CHD4 CHD5 CHD8 CHD9 CHGB CHL1 CHMP1B CHMP2A CHMP4B CHMP5 CHN1 CHRDL1 CHRM3 CHST2 CHURC1-FNTB CIAO1 CIPC CIT CKAP5 CKMT1A CKMT1B
CLCN7 CLEC16A CLHC1 CLIP2 CLTCL1 CMIP CMPK2 CNKSR2 CNNM1 CNNM2 CNOT4 CNOT6 CNOT7 CNOT8 CNP CNST CNTFR CNTN1 CNTN2 CNTN3 CNTNAP1 CNTNAP2 CNTNAP5 COG7 COLQ
COMMD9 COPA COPB2 CORO1A CORO1C COX6C COX8A CPD CPEB3 CPLANE1 CPPED1 CPSF3 CPSF7 CPT1A CREBBP CREBRF CREG2 CRIM1 CRKL CRTAC1 CRY2 CRYL1 CSE1L CSMD3 CSNK2A1
CSNK2B CSPG5 CSRNP3 CSTF2T CSTPP1 CTAGE1 CTBP1 CTBS CTCF CTNNA3 CTNNB1 CTSB CTSF CUL1 CUL4A CYB5B CYB5R3 CYB5R4 CYFIP1 CYFIP2 CYP46A1 CYRIB DAAM2 DBN1 DCAF1
DCAF6 DCAF7 DCAF8 DCLK1 DCP2 DCTN1 DCUN1D1 DDB1 DDHD1 DDHD2 DDI2 DDN DDX1 DDX17 DDX24 DDX3Y DDX42 DDX50 DEAF1 DEGS1 DENR DEPTOR DHRS7B DHX30 DHX34
DHX9 DIAPH2 DICER1 DIP2B DIP2C DISP1 DISP2 DIXDC1 DLC1 DLGAP4 DLK2 DMWD DMXL1 DNAJB2 DNAJC21 DNAJC30 DNAJC6 DNER DNM1 DNM2 DNM3 DNMBP DNMT1 DOCK1 DOCK10
DOCK4 DOCK7 DOCK9 DOLK DOP1A DOP1B DPH1 DPP6 DPP8 DPYSL2 DPYSL3 DSTN DTNA DXO DYNC1H1 DYNC1I1 DYNLL2 DYRK1A DZIP3 E2F3 ECD ECE1 ECHDC1 ECHS1 ECI1
ECPAS EDARADD EDEM3 EEF2 EFCAB14 EFNB2 EFR3A EHBP1 EHD3 EHMT2 EIF1 EIF1AD EIF2S3 EIF4A1 EIF4A2 EIF4E EIF4ENIF1 EIF4G1 EIF4G2 EIF4G3 EIF5 EIF6 ELAPOR2 ELF1 ELFN1
ELFN2 ELMO1 ELOC ELP2 ELP3 EMC8 EMILIN3 EML2 EML5 ENAH ENO2 ENPP4 ENSG00000198211 ENSG00000249141 ENSG00000250349 ENSG00000250424 ENSG00000254692 ENSG00000256500 ENSG00000256861 ENSG00000258465 ENSG00000258529 ENSG00000258790 ENSG00000261582 ENSG00000262304 ENSG00000262526
ENSG00000263020 ENSG00000266302 ENSG00000267561 ENSG00000267699 ENSG00000268614 ENSG00000269711 ENSG00000281938 ENSG00000282278 ENSG00000283189 ENSG00000283782 ENSG00000284057 ENSG00000284292 ENSG00000285000 ENSG00000285238 ENSG00000285542 ENSG00000285791 ENSG00000285901 ENSG00000288550 ENSG00000288894 ENSG00000289517 ENSG00000289694 ENSG00000289695 ENSG00000291314 ENTPD4 ENY2
EP300 EPB41L3 EPB41L4B EPC2 EPG5 EPHA4 EPHA5 EPHB1 EPHB3 EPHX1 EPN3 ERAL1 ERBIN ERCC3 ERMN ETFB ETNK1 ETS1 EVC2 EVI5 EXD2 EXOC4 EXOC5 EZH1 F13A1
FAAH FADS3 FAIM2 FAM114A1 FAM171A1 FAM171B FAM184A FAM199X FAM20C FAM241A FAM53B FAR1 FASN FBN1 FBXL16 FBXO41 FBXO45 FBXW2 FCHO1 FDPS FEM1A FEM1B FEM1C FER FERRY3
FGD1 FGD6 FGF13 FGF7 FGFR1 FGFRL1 FHIP2B FHL1 FIG4 FITM2 FKBP8 FLII FLNA FLNB FLT1 FLT4 FMN2 FMNL1 FMNL2 FNBP4 FNTB FOCAD FOS FOXO3 FOXP4
FRS2 FRY FSCN1 FTO FTSJ1 FUCA2 FURIN FUT8 FUT9 FZD4 GABARAP GABARAPL1 GABRD GAD2 GALK1 GALNT13 GALNT16 GALNT18 GAPVD1 GAS7 GBA1 GBA2 GDAP2 GDF10 GDI1
GEMIN8 GET3 GFRA2 GGNBP2 GHITM GJA1 GLG1 GLS GNAI2 GNAO1 GNAQ GNB2 GNB4 GNB5 GNG3 GNPAT GNPDA1 GNS GOLGB1 GOLM1 GOPC GPATCH1 GPBP1 GPD1L GPD2
GPHN GPI GPM6B GPN1 GPN3 GPNMB GPR137C GPR155 GPR158 GPRASP1 GPX4 GRB10 GREB1 GRHPR GRIA2 GRIN1 GRIN2A GRIN2B GRK2 GRM2 GRM5 GRN GSN GSPT1 GTF2A1
GTF2I GTF2IRD1 GTF3C2 GTPBP3 GUCD1 GUK1 GYG1 HACE1 HAUS2 HCFC2 HDGFL2 HEBP1 HECTD1 HECTD3 HELZ HEMK2 HEPACAM HEPH HERC1 HERC3 HERC4 HGF HHIP HIP1 HIPK1
HIVEP3 HK1 HLA-A HLA-B HLTF HMGCS1 HNMT HNRNPF HNRNPH2 HNRNPK HNRNPM HOOK1 HPCA HPCAL4 HPS6 HRAS HS2ST1 HSD17B12 HSP90AB1 HSPA12A HSPA1A HSPA4 HTRA1 HTT HUWE1
HYCC2 IARS1 ICAM5 ICE1 ICE2 ID2 IDE IDH2 IER2 IER5 IFIT5 IGF1R IGF2R IGSF3 IL17RC IL3RA ILF2 ILRUN IMMT INO80D INTS1 INTS13 INTS2 INTS3 IP6K1
IPO7 IPO8 IPO9 IQGAP1 IRAG1 IRAK3 IRF2BP1 IRF2BP2 IRF2BPL IST1 ITGA1 ITGA6 ITGA9 ITGAV ITGB2 ITIH5 ITPR2 ITPRIPL2 JAK1 JAKMIP3 JMJD7 JPH4 JUN KALRN KAT5
KAT6A KAT6B KAT8 KATNB1 KBTBD2 KCNA1 KCNA3 KCNH1 KCNH3 KCNH4 KCNH7 KCNJ11 KCNJ4 KCNJ6 KCNMA1 KCNQ3 KCNS1 KCNS2 KCTD16 KDM3A KDSR KHDC4 KIAA0513 KIAA1191 KIF16B
KIF1A KIF1B KIF1C KIF3A KIF3B KIF5A KIF5C KIF6 KIT KLF12 KLF7 KLF8 KLF9 KLHDC10 KLHDC3 KLHL26 KLHL41 KMT2A KMT2D KMT2E KMT5B KPNA1 KPNA3 KPNA4 KPNA6
KSR2 LAMA2 LAMB1 LAMB2 LAMC3 LAMP1 LANCL1 LARP1 LARP4B LARS1 LASP1 LASP1NB LATS2 LCMT1 LCMT2 LCP1 LDHA LEO1 LETMD1 LGALS8 LGI2 LIG4 LIMK1 LIMS2 LIN7A
LIN9 LMBR1 LMNA LONRF1 LPAR1 LPGAT1 LRCH2 LRP1 LRP12 LRP4 LRRC3 LRRC3B LRRC61 LRRK1 LRRK2 LRRN3 LSAMP LUC7L3 LURAP1 LYSMD2 LZTS3 MACF1 MADD MAGED1 MAGEF1
MAGI3 MAN1C1 MAN2A1 MAN2A2 MAP1A MAP1B MAP2 MAP3K5 MAP3K7 MAP3K8 MAP3K9 MAP4 MAP4K4 MAP7D1 MAPK1 MAPK8 MAPK8IP2 MAPKBP1 MAPRE2 MAPRE3 MAPT MARCHF6 MARCKS MARF1 MARK3
MAST2 MAST3 MBD5 MBNL1 MBNL2 MBOAT7 MBTPS1 MBTPS2 MCF2L MCM3 MCM4 MCTS1 MDM2 ME1 MED10 MED19 MED23 MED28 MED6 MEF2A MEN1 METAP2 MFF MFHAS1 MFSD6
MGAT5 MIA3 MICAL3 MID1 MID2 MIDEAS MINK1 MIPEP MKNK2 MKRN2 MLIP MMGT1 MMP28 MMS19 MPDZ MPP2 MPZL2 MRFAP1 MRPL44 MRPS31 MRPS7 MRPS9 MSH6 MSL1 MT-CO1
MTCH2 MTF2 MTFR1L MTHFD1 MTHFR MTMR3 MTMR4 MTMR9 MTOR MTREX MTRR MTSS2 MTURN MTX2 MUL1 MYADM MYBBP1A MYCBP2 MYEF2 MYH11 MYH14 MYH9 MYO16 MYO19 MYO1D
MYO5A MYO9A MYO9B MYOM2 MYORG MZT1 N4BP2 NAA50 NAALAD2 NACC2 NALCN NAP1L4 NARF NAV1 NBAS NBEA NBR1 NCAM2 NCAN NCEH1 NCOA2 NCOA6 NCS1 NDRG4 NECAB1
NECTIN2 NEFM NEGR1 NEO1 NEU1 NEURL1B NEXMIF NF1 NFASC NFAT5 NFIA NFIX NGLY1 NICN1 NIN NISCH NKAIN2 NKTR NLE1 NLGN4Y NLK NMD3 NME1 NME1-NME2 NMNAT2
NNT NOA1 NOC2L NOCT NOLC1 NONO NOP14 NOTCH3 NOVA1 NPAT NPEPPS NPHP3-ACAD11 NPTN NPTX1 NR1D2 NR2C2 NR2E1 NR4A1 NRARP NRBP1 NRG3 NRM NRP1 NRXN1 NRXN2
NSD1 NSMCE1 NSMF NT5C1B-RDH14 NT5C2 NT5DC3 NTHL1 NTNG2 NUAK1 NUDT5 NUDT6 NUFIP2 NUP133 NUP160 NUP188 NUP205 NUP88 NXPE3 NXPH1 OBSCN OBSL1 ODC1 OGDHL OGFOD1 OGFRL1
OGT OLFM3 OPCML ORC4 OSBP2 OSBPL1A OSMR OTUB1 OXA1L OXR1 P2RX6 P3R3URF-PIK3R3 P4HA1 PACSIN1 PACSIN2 PADI2 PAFAH1B1 PAK1IP1 PAK2 PAK3 PAK5 PAK6 PALS2 PAM PANK3
PANK4 PAPLN PAQR8 PARP14 PASK PATL1 PAWR PCBP1 PCDH19 PCDH7 PCDH9 PCDHA1 PCDHA10 PCDHA11 PCDHA12 PCDHA13 PCDHA2 PCDHA3 PCDHA4 PCDHA5 PCDHA6 PCDHA7 PCDHA8 PCDHA9 PCDHAC1
PCDHAC2 PCGF5 PCLO PCNX1 PCYT1B PDCD10 PDE12 PDE2A PDE4B PDE4D PDE4DIP PDE6B PDHX PDIA4 PDK2 PDK3 PDS5B PDXDC1 PDXK PDZD2 PDZRN3 PEAK1 PEAR1 PELP1 PEX13
PEX5L PEX6 PEX7 PFAS PGAM5 PGD PHACTR3 PHC3 PHF14 PHF6 PHF8 PHKA2 PHKG1 PHLDB1 PHYHIP PHYHIPL PI4KA PIAS1 PIEZO1 PIK3C2B PIK3CA PIK3R3 PIM3 PIP4P2 PKM
PLA1A PLA2G15 PLAA PLBD2 PLCG2 PLD5 PLEC PLEKHA1 PLEKHA2 PLLP PLOD1 PLPP1 PLPPR4 PLXNA1 PLXNA4 PLXNB3 PMVK PNPLA6 PODNL1 POGZ POLDIP3 POLE4 POLR2B POLR2I POLR3A
POMP PON2 POU2F1 PPARGC1B PPFIBP1 PPM1A PPM1E PPM1G PPM1H PPM1J PPM1K PPM1L PPP1CC PPP1R15B PPP1R3C PPP1R3F PPP1R7 PPP1R9A PPP2CB PPP2R1A PPP2R2C PPP2R5C PPP2R5D PPP3CA PPP4R1
PPP4R2 PPP4R3B PPP5C PPP6C PRDM1 PRDM2 PRDX5 PRELID3B PREX1 PRKAG2 PRKCSH PRKDC PRKRA PRNP PRR12 PRRC2A PRRC2B PRRC2C PRRX1 PSAT1 PSD2 PSD3 PSMA3 PSMA6 PSMB2
PSMB8 PSMC3 PSMD3 PSMD5 PSME4 PSPH PTEN PTGES3 PTK2 PTK7 PTP4A2 PTPN13 PTPN21 PTPN3 PTPRC PTPRD PTPRE PTPRF PTPRJ PTPRN2 PTPRO PTPRZ1 PUF60 PUM2 PURA
PUS7L PWP1 PWWP3A QKI QPCTL R3HDM2 RAB1A RAB20 RAB22A RAB3C RAB4A RAB5A RAB5B RAB8B RABGAP1 RABGAP1L RAD21 RAD50 RAI2 RALA RALGPS1 RALGPS2 RALYL RAMP1 RAN
RAP1GDS1 RARS1 RASA2 RASA3 RASD2 RAVER1 RB1CC1 RBBP4 RBBP5 RBBP6 RBM24 RBM25 RBM28 RBM5 RBMS2 RBSN RCAN2 RCN2 RDH14 RECQL5 REEP5 RELA RELN RFC1 RGMB
RGS20 RHBDF1 RHEB RHOBTB2 RHOBTB3 RICTOR RIMKLA RIMS2 RIMS3 RIMS4 RIOK3 RLIM RMND1 RMND5A RMND5B RNASET2 RNF10 RNF13 RNF145 RNF152 RNF167 RNF175 RNF19B RNF220 RNFT2
RNGTT RNMT RO60 ROBO1 ROCK2 RORA ROS1 RPAP2 RPH3A RPL37 RPLP1 RRAGC RRAGD RRM1 RRP1B RSF1 RSPO2 RTF1 RTL8C RTN4IP1 RUNX1T1 RWDD1 RYBP S100A1 S100A9
SACS SAMD10 SAMHD1 SAP130 SARS1 SCAP SCD SCFD2 SCG2 SCN2A SCN3A SCOC SCP2 SDC3 SEC13 SEC14L2 SEC24C SEC31A SECISBP2 SEL1L SELENON SEMA3E SEMA4C SEMA6D SENP2
SENP3-EIF4A1 SENP7 SEPTIN11 SEPTIN2 SEPTIN3 SEPTIN4 SEPTIN7 SERBP1 SERINC3 SERPINF1 SERPINI1 SESN1 SESN3 SETDB1 SF3B1 SGPP1 SGSM2 SH3BGRL SHANK2 SHANK3 SHC3 SHISA4 SHMT2 SHPK SHPRH
SHROOM1 SIK2 SIPA1L2 SIRPA SKIC2 SKIDA1 SLC10A4 SLC12A2 SLC17A6 SLC19A2 SLC1A1 SLC1A2 SLC1A3 SLC22A17 SLC22A23 SLC25A36 SLC25A4 SLC26A5 SLC2A1 SLC30A5 SLC38A1 SLC38A3 SLC39A6 SLC43A1 SLC44A2
SLC4A10 SLC4A7 SLC4A8 SLC52A3 SLC5A6 SLC68A1 SLC6A1 SLC6A7 SLC7A14 SLC8A1 SLC9A1 SLITRK1 SLITRK2 SLITRK4 SLK SLMAP SMAD4 SMARCA2 SMARCAD1 SMARCC1 SMCHD1 SMG1 SMPD3 SNAPC3 SNED1
SNX19 SNX2 SNX27 SNX30 SOAT1 SOCS6 SON SORL1 SORT1 SOS2 SP1 SPAG9 SPAST SPECC1 SPHK2 SPIN1 SPON1 SPRY3 SPTAN1 SPTBN1 SPTBN4 SQSTM1 SRGAP1 SRGAP2 SRP72
SRPK2 SRPRB SRSF1 SRSF4 SRSF8 SSR3 SSU72 ST13 ST3GAL5 ST6GAL2 ST6GALNAC5 ST8SIA5 STAT3 STIP1 STK39 STK4 STMN2 STMN4 STX12 STX16 STX2 STXBP1 STXBP5L STYX SUCO
SUDS3 SUGT1 SUPT16H SUPT5H SUPT6H SUPV3L1 SV2B SWAP70 SYBU SYNE1 SYNPO2 SYP SYT1 SYT13 SYT4 SYT5 TACC1 TACR1 TAF1 TAF13 TAF4 TAGLN3 TALDO1 TANGO6 TAOK1
TARDBP TASOR2 TAX1BP1 TBC1D12 TBCC TBCK TBK1 TBL3 TCERG1 TDP1 TDRD6 TEF TENM1 TENM3 TENM4 TESC TEX2 TF TFDP2 TGFBR2 TGFBRAP1 TGM2 TGOLN2 THADA THRA
THSD4 THSD7A THUMPD3 TIAM2 TIE1 TIMM23 TIMP2 TIMP3 TIPRL TJP1 TLCD4 TLCD4-RWDD3 TLCD5 TLE3 TLN1 TLN2 TLNRD1 TM9SF1 TM9SF3 TMCC1 TMCC2 TMCC3 TMEFF2 TMEM106B TMEM106C
TMEM128 TMEM129 TMEM132A TMEM14A TMEM151A TMEM160 TMEM167A TMEM178B TMEM18 TMEM196 TMEM219 TMEM25 TMEM38A TMEM43 TMEM62 TMOD1 TMPPE TMT1A TNFAIP3 TNIK TNK2 TNPO1 TNPO3 TNR TNRC6B
TNRC6C TOM1 TOM1L2 TOR1AIP2 TP53BP1 TPBG TPM4 TPST1 TRAF7 TRAK1 TRAPPC1 TRAPPC2 TRAPPC5 TRAPPC8 TRIAP1 TRIM33 TRIM37 TRIM45 TRIM9 TRIO TRIP12 TRIQK TRMT1L TRPC1 TRPC4AP
TRPM2 TRPS1 TSC2 TSGA10 TSHZ1 TSHZ2 TSPAN3 TSPAN5 TSPAN7 TSPO TSPYL5 TST TTBK1 TTC19 TTC3 TTC39B TTC9C TTLL7 TTYH2 TUBB4A TUBB4B TUBE1 TUFM TULP4 TWSG1
TXLNA TYRO3 U2SURP UBA1 UBA2 UBE2E2 UBE2K UBE2L6 UBE2O UBE2V2 UBE3A UBE3C UBE4A UBL7 UBQLN1 UBQLN2 UBR1 UBR3 UBR4 UBR5 UCK2 UFL1 UFSP2 UGGT1 UGGT2
ULK1 ULK2 UNC13A UNC13C UNC5B UNC5C UNC80 UNKL UPF2 UQCC1 UQCRC1 UQCRC2 UQCRFS1 URGCP-MRPS24 USP12 USP19 USP2 USP33 USP9Y UTP20 UTRN VAPA VARS1 VASN VCP
VDAC3 VEZF1 VMA21 VPS11 VPS13B VPS13D VPS33A VPS35 VPS39 VPS41 VSIG10 VSIR VSNL1 VSTM2L VTI1B VWA5A VWF VXN WAPL WBP4 WDR3 WDR37 WDR46 WDR91 WDTC1
WHAMM WIPF2 WIPI2 WNK2 WNT2B WNT3 WRNIP1 WWP1 WWP2 XPA XPC XPNPEP3 XPO5 XPO7 XPR1 XRN2 YARS1 YIF1B YPEL5 YTHDC1 YTHDC2 YWHAB ZBTB20 ZBTB34 ZBTB44
ZBTB7A ZC3H15 ZC3H18 ZC3H6 ZCCHC3 ZDHHC17 ZEB2 ZFP28 ZFPL1 ZFTA ZFY ZFYVE1 ZFYVE16 ZKSCAN3 ZMAT3 ZMIZ1 ZMYM2 ZMYM3 ZMYM4 ZMYND11 ZNF142 ZNF148 ZNF207 ZNF24 ZNF277
ZNF280D ZNF318 ZNF407 ZNF423 ZNF451 ZNF570 ZNF609 ZNF646 ZNF654 ZNF770 ZNF844 ZNHIT2 ZNRF3 ZSCAN18 ZSWIM6
